GO0048593 camera type eye morphogenesis
Mus musculus, miEAA, miRWalk GO mature

microRNAs (29):
- mmu-miR-103-3p
- mmu-miR-106b-5p
- mmu-miR-128-3p
- mmu-miR-137-3p
- mmu-miR-149-5p
- mmu-miR-150-5p
- mmu-miR-15a-5p
- mmu-miR-16-5p
- mmu-miR-17-5p
- mmu-miR-190a-5p
- mmu-miR-20a-5p
- mmu-miR-20b-5p
- mmu-miR-223-3p
- mmu-miR-24-3p
- mmu-miR-26a-5p
- mmu-miR-297a-5p
- mmu-miR-29a-3p
- mmu-miR-29b-3p
- mmu-miR-29c-3p
- mmu-miR-301b-3p
- mmu-miR-30e-5p
- mmu-miR-340-5p
- mmu-miR-34b-5p
- mmu-miR-362-5p
- mmu-miR-541-5p
- mmu-miR-758-3p
- mmu-miR-9-5p
- mmu-miR-93-5p
- mmu-miR-96-5p
